microRNA set: negative regulation of protein localization to lysosome (GO:0150033)
Species: Rattus norvegicus
Database: miEAA, GO Annotations indirect mature

microRNAs (1):
- rno-miR-133a-5p
